# mmu-miR-1843b-3p

Organism: Mus musculus
Source: Enrichr library TargetScan microRNA 2017
Set type: predicted targets of a microRNA
Resource: http://www.targetscan.org/

Genes (55):
Acvrl1, Adam9, Aicda, Amot, Ap3d1, Atxn3, Bicral, Camkk1, Cdc42bpb, Cdyl2, Dcaf8, Dgcr2, E2f1, Ect2, En1, Gsr, Hdac4, Ier5, Igsf21, Ikzf2, Kcnj10, Kcnj12, Krt74, Lamb2, Ldhd,
Map3k1, Nccrp1, Nol4, Nppa, Nxpe3, Pan3, Plag1, Ppp1r9a, Prnd, Rab23, Rab5c, Ranbp3, Rbfox1, Recql5, Rora, Rpl22, Sack1c, Satb2, Six3, Snx18, Snx27, St6galnac2, Stxbp3, Ubald2, Wasf3,
Zfp418, Zfp507, Zfp536, Zhx3, ZNF671
